GAD Gene-Disease Associations
Organism: Homo sapiens
Source: Harmonizome
Gene-disease associations curated from genetic association studies

ALDH2 (alcoholism; esophageal neoplasms; oesophageal neoplasm; disease cluster belonging to disease group cancer (Genetic Association Database))
ESR1 (coronary artery disease; genetic predisposition to disease; disease cluster belonging to disease group cardiovascular (Genetic Association Database))
PARP1 (predisposition to cancer; disease cluster belonging to disease group cancer (Genetic Association Database))
GSTM1, GSTP1, GSTT1 (dna damage; myocardial infarction; disease cluster belonging to disease group cardiovascular (Genetic Association Database))
FAS, FASLG (carcinoma, squamous cell; uterine cervical neoplasms; disease cluster belonging to disease group cancer (Genetic Association Database))
ACE (myocardial infarction; ventricular dysfunction, left; disease cluster belonging to disease group cardiovascular (Genetic Association Database))
KCNA3, PTPN1 (glucose tolerance; insulin; disease cluster belonging to disease group metabolic (Genetic Association Database))
GHR, IGF1, SHOX (short stature; A height below that which is expected according to age and gender norms. Although there is no universally accepted definition of short stature, many refer to short stature as height more than 2 standard deviations below the mean for age and gender (or below the 3rd percentile for age and gender dependent norms). (Human Phenotype Ontology, HP_0004322))
MLH1 (colorectal neoplasms, hereditary nonpolyposis; endometrial neoplasms; hereditary nonpolyposis colorectal neoplasms; disease cluster belonging to disease group cancer (Genetic Association Database))
APOE (dyslipidemias; metabolic syndrome x; obesity; disease cluster belonging to disease group metabolic (Genetic Association Database))
PPARA (cholesterol; cholesterol, ldl; lipoproteins; fatty acid; disease cluster belonging to disease group metabolic (Genetic Association Database))
INSIG2, SOCS3 (obesity and glucose homeostasis; disease cluster belonging to disease group metabolic (Genetic Association Database))
CLOCK (total energy intake and cytokine sleep factors; disease cluster belonging to disease group metabolic (Genetic Association Database))
RET, SDHB, SDHD, VHL (adrenal gland neoplasms; head and neck neoplasms; paraganglioma; pheochromocytoma; disease cluster belonging to disease group cancer (Genetic Association Database))
HLA-B, TNFRSF13B (common variable immunodeficiency; respiratory tract infections; disease cluster belonging to disease group infection (Genetic Association Database))
APC (colorectal tumors; disease cluster belonging to disease group cancer (Genetic Association Database))
PI3 (enhanced fibrinolytic potential; disease cluster belonging to disease group other (Genetic Association Database))
NQO1 (neoplasms, second primary; precursor cell lymphoblastic leukemia-lymphoma; disease cluster belonging to disease group cancer (Genetic Association Database))
EDN3, EDNRB, NKX2-1, RET (congenital megacolon; hirschsprung disease; disease cluster belonging to disease group developmental (Genetic Association Database))
HSPA1A, HSPA1B, HSPA1L (high-altitude illness; disease cluster belonging to disease group other (Genetic Association Database))
SCN5A (arrhythmias, cardiac; brugada syndrome; death, sudden, cardiac; disease cluster belonging to disease group cardiovascular (Genetic Association Database))
TNFSF14 (dementia, vascular; inflammation; stroke; disease cluster belonging to disease group psych (Genetic Association Database))
F5, IL10, MBL2 (critical illness; sepsis; systemic infection; disease cluster belonging to disease group immune (Genetic Association Database))
CD96 (abnormalities, multiple; congenital abnormalities; craniofacial abnormalities; syndrome; translocation, genetic; disease cluster belonging to disease group developmental (Genetic Association Database))
HLA-A, HLA-B (rheumatoid spondylitis; spondylitis, ankylosing; uveitis, anterior; disease cluster belonging to disease group immune (Genetic Association Database))
TBP (parkinsons disease; alzheimers disease; ataxia; huntingtons disease; disease cluster belonging to disease group neurological (Genetic Association Database))
ABCB1, CYP2C8, CYP3A4, CYP3A5 (genitourinary neoplasms; urogenital neoplasms; disease cluster belonging to disease group cancer (Genetic Association Database))
GFI1, KIT, PIM1, TET2 (leukemia, myeloid, acute; translocation, genetic; disease cluster belonging to disease group cancer (Genetic Association Database))
HPSE (intestinal neoplasms; lymphatic metastasis; stomach neoplasms; disease cluster belonging to disease group cancer (Genetic Association Database))
AANAT, L1CAM, NAA10, NAT1, NAT2 (sleep disorders; schizophrenia; body mass; disease cluster belonging to disease group other (Genetic Association Database))
